HMDB Metabolites of Enzymes
Organism: Homo sapiens
Source: Harmonizome
Biomolecular interactions between metabolites and proteins, such as processing enzymes, curated from literature

BTD, SPCS1 (Biocytin; A monocarboxylic acid amide that results from the formal condensation of the carboxylic acid group of biotin with the N(6)-amino group of L-lysine. (Chemical Entities of Biological Interest Ontology, CHEBI_27870))
FADS2 (Stearidonic acid)
ASL, ASS1 (Canavaninosuccinate)
RDH13 (Butanal; A member of the class of butanals that consists of propane bearing a formyl substituent at the 1-position. The parent of the class of butanals. (Chemical Entities of Biological Interest Ontology, CHEBI_15743))
AKR1E2 (1,5-Anhydrosorbitol)
NAT1, NAT2 (Acetylisoniazid)
BHMT, BHMT2, DMGDH (Dimethylglycine)
HEMK1, METTL2B, METTL6, BUD23 (Xanthurenic acid; A quinolinemonocarboxylic acid that is quinoline-2-carboxylic acid substituted by hydroxy groups at C-4 and C-8. (Chemical Entities of Biological Interest Ontology, CHEBI_10072))
AKR1E2 (D-1,5-Anhydrofructose)
SCLY, SEPHS1, SEPHS2, TXNRD1, TXNRD2, TXNRD3 (Hydrogen selenide; A selenium hydride that has formula H2Se. (Chemical Entities of Biological Interest Ontology, CHEBI_16503))
CARNS1, CNDP1, HEMK1, METTL2B, METTL6, BUD23 (3-Methylhistidine; A histidine derivative in which the methyl group is located at N-3. (Chemical Entities of Biological Interest Ontology, CHEBI_70959))
MAOA, MAOB (3-Hydroxykynurenamine; A hydroxykynurenamine that has formula C9H12N2O2. (Chemical Entities of Biological Interest Ontology, CHEBI_27421))
EPHX2 (5,6-DHET; A DHET obtained by formal dihydroxylation across the 5,6-double bond of arachidonic acid. (Chemical Entities of Biological Interest Ontology, CHEBI_63974))
XDH (7-Methylxanthine; An oxopurine that is xanthine in which the hydrogen attached to the nitrogen at position 7 is replaced by a methyl group. It is an intermediate metabolite in the synthesis of caffeine. (Chemical Entities of Biological Interest Ontology, CHEBI_48991))
CYP3A4 (Darunavir)
GLA, GYPB (Melibiitol; An alditol that has formula C12H24O11. (Chemical Entities of Biological Interest Ontology, CHEBI_27527))
CMBL (2-Chloromaleylacetate; An organochlorine compound that has formula C6H5ClO5. (Chemical Entities of Biological Interest Ontology, CHEBI_28489))
GANC, GLA, MGAM (Melibiose; A glycosylglucose formed by an alpha-(1->6)-linkage between D-galactose and D-glucose. (Chemical Entities of Biological Interest Ontology, CHEBI_28053))
COQ5, COQ6 (Difucosyllactohexaose)
COMT (Vanylglycol)
GGCX, NQO1 (Menaquinol; Any polyprenylhydroquinone having a polyprenyl moiety at position 2 and a methyl group at position 3.. (Chemical Entities of Biological Interest Ontology, CHEBI_18151))
UCK1, UCK2, UCKL1, UPP1, UPP2 (5-Fluorouridine; An organofluorine compound that is uridine bearing a fluoro substituent at position 5 on the uracil ring. (Chemical Entities of Biological Interest Ontology, CHEBI_40154))
AKR1B1, AKR1B10, DCXR (D-Xylitol)
CYP2C9, CYP2E1, CYP3A4 (17-HETE; A HETE that consists of arachidonic acid bearing an additional hydroxy substituent at position 17. (Chemical Entities of Biological Interest Ontology, CHEBI_63995))
ABCB1, CYP3A4 (Posaconazole)
AKR1B1, AKR1B10, DHDH, FAM20B, SLC5A11 (D-Xylose; Any xylose with D-configuration. (Chemical Entities of Biological Interest Ontology, CHEBI_65327))
PTS, SPR (Dyspropterin; A tetrahydropterin that is 2-amino-5,6,7,8-tetrahydropteridin-4(3H)-one substituted by a 2-oxopropanoyl group at position 6. (Chemical Entities of Biological Interest Ontology, CHEBI_17804))
CYP2D6, XDH (Nitrofurazone)
AGPS, AWAT1, AWAT2, FAR1, FAR2 (1-Hexadecanol)
CYP11A1, DHCR24, DHCR7, HMGCS2, SC5D, SCP2 (7-Dehydrocholesterol)
